# TG(20:3(5Z,8Z,11Z)/20:2n6/22:5(4Z,7Z,10Z,13Z,16Z))

Organism: Homo sapiens
Source: Harmonizome dataset HMDB Metabolites of Enzymes
Set type: metabolite
Association: protein-metabolite associations by manual literature curation
Measurement: association by literature curation

Genes (34):
PNLIPRP2 P4HB MTTP PLB1 PNLIP SLC27A1 MGLL CPT1B CPT1A APOC3 PNPLA4 MOGAT3 APOA4 CPT2 PNLIPRP1 CD36 APOE LIPF CEL MOGAT2 LIPA CES1 LIPG DGAT1 APOB
LIPC APOA1 LPL CETP DGAT2 PNPLA3 LIPE APOA5 MOGAT1

Link: http://www.hmdb.ca/metabolites/HMDB51185
